Organism: Homo sapiens
Source: miEAA, miRTarBase mature

microRNAs (24):
hsa-miR-548f-5p, hsa-miR-1260a, hsa-miR-548g-5p, hsa-miR-518a-5p, hsa-miR-92a-3p, hsa-miR-1468-3p, hsa-miR-137-3p, hsa-miR-548aj-5p, hsa-miR-3714, hsa-miR-124-3p, hsa-miR-367-3p, hsa-miR-5582-5p, hsa-miR-548x-5p, hsa-miR-32-5p, hsa-miR-527, hsa-miR-25-3p, hsa-miR-92b-3p, hsa-miR-3910, hsa-miR-3161, hsa-miR-363-3p, hsa-miR-548aw, hsa-miR-1301-3p, hsa-miR-16-5p, hsa-miR-506-3p

microRNA set: TMEM41A
